thrombotic thrombocytopenic purpura
Drosophila melanogaster, Alliance of Genome Resources disease annotations

An acquired, congenital, or familial disorder caused by PLATELET AGGREGATION with THROMBOSIS in terminal arterioles and capillaries. Clinical features include THROMBOCYTOPENIA; HEMOLYTIC ANEMIA; AZOTEMIA; FEVER; and thrombotic microangiopathy. The classical form also includes neurological symptoms and end-organ damage, such as RENAL FAILURE.

Identifier: DOID:10772
Synonyms: congenital microangiopathic hemolytic anemia; congenital thrombotic thrombocytopenic purpura; deficiency of Upshaw factor; familial thrombotic microangiopathy; Familial Thrombotic Thrombocytopenia Purpura; Familial Thrombotic Thrombocytopenic Purpura
Parent terms: is a thrombophilia; is a Thrombocytopenic Purpura
Evidence codes: IEA electronic annotation

Associated genes (2):
- Snmp1 (Sensory neuron membrane protein 1): marker via orthology, IEA based on CD36 (Hsa)
- Snmp2 (Sensory neuron membrane protein 2): marker via orthology, IEA based on CD36 (Hsa)
